Naive CD4+ T cell, Undefined, Melanoma
Homo sapiens, CellMarker 2.0

Cell Ontology: CL:0000895
Papers: PD-1 blockade therapy promotes infiltration of tumor-attacking exhausted T cell clonotypes. Cell reports 2022 (PMID 35108529)
Tissue: Undefined
Condition: Melanoma

Marker genes (3):
- CCR7 (C-C motif chemokine receptor 7): experiment (PMID 35108529)
- CD4 (CD4 molecule): experiment (PMID 35108529)
- CD8A (CD8 subunit alpha): experiment (PMID 35108529)
